Organism: Homo sapiens
Source: miEAA, GO Annotations indirect mature

microRNAs (7):
- hsa-miR-744-5p
- hsa-miR-615-3p
- hsa-miR-320a-3p
- hsa-miR-769-5p
- hsa-miR-18a-3p
- hsa-miR-484
- hsa-miR-342-3p

microRNA set: phosphoribosylamine-glycine ligase activity (GO:0004637)
